Organism: Canis lupus familiaris
Source: Gene Ontology annotations
Aspect: biological process
Evidence codes: IBA biological aspect of ancestor; IEA electronic annotation; ISS sequence or structural similarity

Genes annotated directly (2):
- SLC15A1 (solute carrier family 15 member 1): involved in, IBA; IEA; ISS
- SLC15A2 (solute carrier family 15 member 2): involved in, IBA; IEA

GO term: dipeptide import across plasma membrane
The directed movement of a dipeptide from outside of a cell, across the plasma membrane and into the cytosol.
Identifier: GO:0140206
Parent terms: is a dipeptide transmembrane transport; is a oligopeptide import across plasma membrane
